Organism: Homo sapiens
Source: miEAA, NPInter precursor

microRNAs (11):
hsa-mir-107, hsa-mir-122, hsa-mir-148a, hsa-mir-148b, hsa-mir-150, hsa-mir-196a-2, hsa-mir-216b, hsa-mir-29c, hsa-mir-32, hsa-mir-6766, hsa-mir-98

microRNA set: NONHSAG003590
